# squalene synthase [NAD(P)H] activity

Organism: Bos taurus
Source: Gene Ontology annotations
Aspect: molecular function
Evidence codes: IBA biological aspect of ancestor; IEA electronic annotation; ISS sequence or structural similarity

Catalysis of the reaction: 2 (2E,6E)-farnesyl diphosphate + H+ + NAD(P)H = 2 diphosphate + NAD(P)+ + squalene.

Genes annotated directly (1):
- FDFT1 (farnesyl-diphosphate farnesyltransferase 1): enables, IEA; ISS; IBA

Identifier: GO:0051996
Synonyms: presqualene synthase activity; presqualene-diphosphate synthase activity; squalene synthase activity
Parent terms: is a prenyltransferase activity
